# regulation of proteasomal protein catabolic process (GO:0061136)

Organism: Rattus norvegicus
Source: miEAA, GO Annotations indirect mature

microRNAs (2):
rno-miR-181a-5p rno-miR-378a-3p
